Gene list: angpt2
Species: Homo sapiens
Database: Harmonizome dataset GeneRIF Biological Term Annotations
Description: angiopoietin 2. The protein encoded by this gene is an antagonist of angiopoietin 1 (ANGPT1) and endothelial TEK tyrosine kinase (TIE-2, TEK). The encoded protein disrupts the vascular remodeling ability of ANGPT1 and may induce endothelial cell apoptosis. Three transcript variants encoding three different isoforms have been found for this gene. [provided by RefSeq, Jul 2008] (NCBI Entrez Gene Database, 285)
Set type: biological term
Association: gene-biological term associations from literature-supported statements describing functions of genes
Measurement: association by literature curation

Genes (5):
- ANGPT1 (angiopoietin 1)
- ANGPT2 (angiopoietin 2)
- MIR542 (microRNA 542)
- MIR145 (microRNA 145)
- NR5A1 (nuclear receptor subfamily 5 group A member 1)
